Organism: Homo sapiens
Source: Harmonizome dataset PFOCR Pathway Figure Associations 2024
Set type: pathway
Association: protein-pathway associations extracted from figures in published literature
Measurement: association by literature curation

Genes (8):
ATM, HBEGF, SRC, BAX, GRB2, MDM2, ATR, BAD

Gene list: PMC2696318__F4
ROLES OF THE RAF/MEK/ERK PATHWAY IN CELL GROWTH, MALIGNANT TRANSFORMATION AND DRUG RESISTANCE (Pathway Figure Optical Character Recognition, )
Study: PMC2696318
Link: https://pfocr.wikipathways.org/figures/PMC2696318__F4.html
